microRNA set: UGCAAAA
Species: Homo sapiens
Database: miEAA, miRBase Seed family mature

microRNAs (1):
hsa-miR-548aw
